# O-acyl-L-carnitine transmembrane transport

Organism: Homo sapiens
Source: Gene Ontology annotations
Aspect: biological process
Evidence codes: IDA direct assay; IEA electronic annotation

The process in which O-acyl-L-carnitine is transported across a membrane.

Genes annotated directly (2):
- SLC22A1 (solute carrier family 22 member 1): involved in, IEA
- SLC25A20 (solute carrier family 25 member 20): involved in, IEA

Shown not to apply (1):
- SLC25A29 (solute carrier family 25 member 29): involved in, IDA PMID:24652292

Identifier: GO:1902616
Synonyms: O-acylcarnitine transmembrane transport
Parent terms: is a quaternary ammonium group transport; is a transmembrane transport
